microRNA set: positive regulation of extracellular matrix disassembly (GO:0090091)
Species: Homo sapiens
Database: miEAA, GO Annotations indirect mature

microRNAs (282):
hsa-miR-5196-5p, hsa-miR-6838-3p, hsa-miR-5003-5p, hsa-miR-548as-3p, hsa-miR-185-3p, hsa-miR-129-1-3p, hsa-miR-4467, hsa-miR-3940-3p, hsa-miR-6752-5p, hsa-miR-520e-3p, hsa-miR-3125, hsa-miR-3613-3p, hsa-miR-5189-3p, hsa-miR-548g-3p, hsa-miR-155-5p, hsa-miR-4767, hsa-miR-7110-5p, hsa-miR-302f, hsa-miR-4747-5p, hsa-miR-4722-5p, hsa-miR-6769b-5p, hsa-miR-548h-3p, hsa-miR-1-3p, hsa-miR-3663-3p, hsa-miR-5001-5p,
hsa-miR-2053, hsa-miR-146b-5p, hsa-miR-29b-3p, hsa-miR-2115-5p, hsa-miR-645, hsa-miR-221-3p, hsa-miR-372-3p, hsa-miR-6873-3p, hsa-miR-6085, hsa-miR-4637, hsa-miR-4739, hsa-miR-29c-3p, hsa-miR-3664-3p, hsa-miR-129-2-3p, hsa-miR-6895-3p, hsa-miR-5582-3p, hsa-miR-6779-3p, hsa-miR-4433a-3p, hsa-let-7f-5p, hsa-miR-6817-3p, hsa-miR-4446-3p, hsa-miR-1915-3p, hsa-miR-21-3p, hsa-miR-4704-3p, hsa-miR-520a-5p,
hsa-miR-6855-3p, hsa-miR-633, hsa-miR-6792-3p, hsa-miR-8485, hsa-miR-520a-3p, hsa-miR-143-3p, hsa-miR-429, hsa-miR-490-3p, hsa-miR-373-3p, hsa-miR-5787, hsa-miR-125a-3p, hsa-miR-6813-5p, hsa-miR-3919, hsa-miR-6805-5p, hsa-miR-365a-3p, hsa-miR-489-3p, hsa-miR-452-5p, hsa-miR-4708-3p, hsa-miR-3196, hsa-miR-6893-5p, hsa-miR-762, hsa-miR-7113-5p, hsa-miR-4763-3p, hsa-miR-8066, hsa-miR-4474-5p,
hsa-miR-4489, hsa-miR-3140-3p, hsa-miR-3152-3p, hsa-miR-6837-5p, hsa-miR-17-3p, hsa-miR-6751-5p, hsa-miR-1283, hsa-miR-6871-3p, hsa-miR-149-5p, hsa-miR-302a-5p, hsa-miR-184, hsa-miR-6835-5p, hsa-miR-943, hsa-miR-520c-3p, hsa-miR-4770, hsa-miR-302a-3p, hsa-miR-29a-3p, hsa-miR-133a-5p, hsa-miR-24-3p, hsa-miR-299-3p, hsa-miR-6883-3p, hsa-miR-618, hsa-miR-520d-3p, hsa-miR-4673, hsa-miR-4505,
hsa-miR-6803-5p, hsa-miR-6852-5p, hsa-miR-92a-2-5p, hsa-miR-892c-3p, hsa-miR-548z, hsa-miR-6756-3p, hsa-miR-4296, hsa-let-7a-5p, hsa-miR-4284, hsa-miR-302d-3p, hsa-miR-133a-3p, hsa-miR-4695-5p, hsa-miR-9-5p, hsa-miR-4766-3p, hsa-miR-6749-3p, hsa-miR-4769-5p, hsa-miR-541-3p, hsa-miR-1909-3p, hsa-miR-4270, hsa-miR-4693-5p, hsa-miR-6836-5p, hsa-miR-6501-3p, hsa-miR-215-5p, hsa-miR-4750-5p, hsa-miR-192-5p,
hsa-miR-940, hsa-miR-4478, hsa-miR-3119, hsa-miR-506-5p, hsa-miR-4736, hsa-miR-4687-5p, hsa-miR-4513, hsa-miR-514a-3p, hsa-miR-302b-3p, hsa-miR-3136-5p, hsa-miR-363-3p, hsa-miR-6784-3p, hsa-miR-4749-5p, hsa-miR-6809-5p, hsa-miR-98-5p, hsa-miR-4656, hsa-miR-136-5p, hsa-miR-6746-3p, hsa-miR-665, hsa-miR-146a-5p, hsa-miR-133b, hsa-miR-4265, hsa-miR-548d-3p, hsa-miR-6499-5p, hsa-miR-3065-3p,
hsa-miR-4705, hsa-miR-3929, hsa-miR-485-5p, hsa-miR-6507-3p, hsa-miR-1247-3p, hsa-miR-6769a-5p, hsa-miR-4320, hsa-miR-6842-5p, hsa-miR-6759-3p, hsa-miR-6722-3p, hsa-miR-760, hsa-miR-3916, hsa-miR-1205, hsa-miR-519c-3p, hsa-miR-520b-3p, hsa-miR-6754-5p, hsa-miR-4768-3p, hsa-miR-519a-3p, hsa-miR-654-5p, hsa-miR-6826-3p, hsa-miR-514b-3p, hsa-miR-124-3p, hsa-miR-21-5p, hsa-let-7c-5p, hsa-miR-4492,
hsa-miR-4804-5p, hsa-miR-3620-3p, hsa-miR-4676-3p, hsa-miR-1908-5p, hsa-miR-4498, hsa-miR-16-5p, hsa-miR-4441, hsa-miR-7150, hsa-miR-383-3p, hsa-miR-548a-3p, hsa-miR-502-3p, hsa-miR-4439, hsa-miR-5690, hsa-miR-214-3p, hsa-miR-7851-3p, hsa-miR-4430, hsa-miR-1183, hsa-miR-6857-3p, hsa-miR-4533, hsa-miR-4681, hsa-miR-6801-5p, hsa-miR-210-3p, hsa-miR-3960, hsa-miR-4707-5p, hsa-miR-671-5p,
hsa-miR-548ar-3p, hsa-miR-30a-5p, hsa-miR-525-5p, hsa-miR-3619-5p, hsa-miR-4654, hsa-miR-761, hsa-miR-548e-3p, hsa-miR-4456, hsa-miR-6132, hsa-miR-326, hsa-miR-454-5p, hsa-miR-512-5p, hsa-miR-1207-5p, hsa-miR-892c-5p, hsa-miR-548bb-3p, hsa-miR-200b-3p, hsa-miR-4649-3p, hsa-miR-510-5p, hsa-miR-583, hsa-miR-6884-5p, hsa-miR-5008-5p, hsa-miR-6721-5p, hsa-miR-5089-5p, hsa-miR-6859-5p, hsa-miR-6764-5p,
hsa-miR-5088-5p, hsa-miR-3652, hsa-miR-4731-5p, hsa-miR-744-5p, hsa-miR-6862-3p, hsa-miR-6792-5p, hsa-miR-6808-5p, hsa-miR-6088, hsa-miR-203a-3p, hsa-miR-4283, hsa-miR-6848-5p, hsa-miR-6787-5p, hsa-miR-142-3p, hsa-miR-501-3p, hsa-miR-107, hsa-miR-219b-3p, hsa-miR-637, hsa-miR-569, hsa-miR-106a-5p, hsa-miR-1321, hsa-miR-519b-3p, hsa-miR-4685-5p, hsa-miR-7160-5p, hsa-miR-4691-5p, hsa-miR-548ac,
hsa-miR-4756-5p, hsa-miR-122b-3p, hsa-miR-26a-5p, hsa-miR-8072, hsa-miR-548az-3p, hsa-miR-7110-3p, hsa-miR-504-5p, hsa-miR-451a, hsa-miR-223-3p, hsa-miR-3928-3p, hsa-miR-3180, hsa-miR-6846-5p, hsa-miR-6816-5p, hsa-miR-145-5p, hsa-miR-7976, hsa-miR-539-5p, hsa-miR-302c-3p, hsa-miR-3180-3p, hsa-miR-548f-3p, hsa-miR-4706, hsa-miR-4322, hsa-miR-548p, hsa-miR-520f-5p, hsa-miR-335-5p, hsa-miR-1827,
hsa-miR-4732-3p, hsa-miR-3913-3p, hsa-miR-3180-5p, hsa-miR-302e, hsa-miR-7162-3p, hsa-miR-6802-3p, hsa-miR-663a
